Organism: Canis lupus familiaris
Source: Gene Ontology annotations
Aspect: biological process
Evidence codes: IBA biological aspect of ancestor; IDA direct assay; IEA electronic annotation

Genes annotated directly (5):
- TRAM2 (translocation associated membrane protein 2): involved in, IEA
- SEC61A1 (SEC61 translocon subunit alpha 1): involved in, IBA; IEA
- SRP54 (signal recognition particle 54): involved in, IDA PMID:8521805; IBA; IEA
- TRAM1L1 (translocation associated membrane protein 1 like 1): involved in, IEA
- TRAM1 (translocation associated membrane protein 1): involved in, IDA PMID:8698819; IEA

Genes annotated directly: involved in, IBA (7):
- A0A8I3NZ58
- A0A8I3RQW3
- LOC102151683 (signal recognition particle 14 kDa protein-like)
- LOC102155595 (signal recognition particle 14 kDa protein-like)
- SEC61A2 (SEC61 translocon subunit alpha 2)
- SEC61B (SEC61 translocon subunit beta)
- SRP14 (signal recognition particle 14)

GO term: SRP-dependent cotranslational protein targeting to membrane, translocation
The process during cotranslational membrane targeting wherein proteins move across a membrane. SRP and its receptor initiate the transfer of the nascent chain across the endoplasmic reticulum (ER) membrane; they then dissociate from the chain, which is transferred to a set of transmembrane proteins, collectively called the translocon. Once the nascent chain translocon complex is assembled, the elongating chain passes directly from the large ribosomal subunit into the centers of the translocon, a protein-lined channel within the membrane. The growing chain is never exposed to the cytosol and does not fold until it reaches the ER lumen.
Identifier: GO:0006616
Synonyms: SRP-dependent cotranslational membrane targeting, translocation; SRP-dependent cotranslational protein-membrane targeting, translocation; translocation during SRP-dependent cotranslational protein targeting to membrane
Parent terms: is a intracellular protein transmembrane transport; part of SRP-dependent cotranslational protein targeting to membrane
